Organism: Homo sapiens
Source: Human Phenotype Ontology gene annotations

Genes with this phenotype in their diseases (9):
- ADSL (adenylosuccinate lyase): Adenylosuccinate lyase deficiency (ORPHA:46, very frequent)
- PSAP (prosaposin): Infantile Krabbe disease (ORPHA:206436, occasional)
- ADORA2A (adenosine A2a receptor): Acute encephalopathy with biphasic seizures and late reduced diffusion (ORPHA:363549, frequent)
- POLG (DNA polymerase gamma, catalytic subunit): mitochondrial DNA depletion syndrome 1 (OMIM:603041)
- KARS1 (lysyl-tRNA synthetase 1): DEAFNESS, CONGENITAL, AND ADULT-ONSET PROGRESSIVE LEUKOENCEPHALOPATHY (OMIM:619196, 2/2)
- LAMA2 (laminin subunit alpha 2): congenital merosin-deficient muscular dystrophy 1A (OMIM:607855)
- TYMP (thymidine phosphorylase): mitochondrial DNA depletion syndrome 1 (OMIM:603041)
- GALC (galactosylceramidase): Infantile Krabbe disease (ORPHA:206436, occasional)
- UBE2A (ubiquitin conjugating enzyme E2 A): intellectual developmental disorder, X-linked, syndromic, Nascimento type (OMIM:300860, 2/2); X-linked intellectual disability, Nascimento type (ORPHA:163956, frequent)

Further genes annotated to more specific terms (5):
- TREX1 (three prime repair exonuclease 1)
- GFM2 (GTP dependent ribosome recycling factor mitochondrial GFM2)
- FDXR (ferredoxin reductase)
- ZEB2 (zinc finger E-box binding homeobox 2)
- SAMHD1 (SAM and HD domain containing deoxynucleoside triphosphate triphosphohydrolase 1)

Phenotype: Hypointensity of cerebral white matter on MRI
A darker than expected signal on magnetic resonance imaging emanating from the cerebral white matter.
Identifier: HP:0007103
Synonyms: White matter hypointensities on MRI
Parent terms: is a Abnormal cerebral white matter morphology
Child terms with annotated genes: Deep white matter hypodensities (3); Periventricular white matter hypodensities (1); Focal hypointensity of cerebral white matter on MRI (2)
